Organism: Mus musculus
Source: miEAA, miRBase Seed family mature

microRNAs (1):
mmu-miR-3105-5p

microRNA set: GAGCAAG
